diencephalon lateral wall
Mus musculus, Alliance of Genome Resources curated wild-type expression

Identifier: EMAPA:16905
Parent terms: part of diencephalon
Child terms with annotated genes: diencephalon lateral wall mantle layer (722); diencephalon lateral wall marginal layer (26); diencephalon lateral wall ventricular layer (700)
Aspect: anatomical structure
Further genes annotated only to more specific terms: 1142

Genes expressed here (37):
- Tubb3 (tubulin, beta 3 class III): (TS20, immunohistochemistry) PMID:7869079
- Chst8 (carbohydrate sulfotransferase 8): (TS23, RNA in situ) PMID:21267068
- Zfp24 (zinc finger protein 24): (TS15, RNA in situ) PMID:18096443
- Alk (anaplastic lymphoma kinase): (TS19, RNA in situ) PMID:16458083
- Kcna1 (potassium voltage-gated channel, shaker-related subfamily, member 1): (TS15, immunohistochemistry) PMID:9671659
- Osbpl6 (oxysterol binding protein-like 6): (TS23, RNA in situ) PMID:21267068
- Cadps (Ca2+-dependent secretion activator): (TS23, RNA in situ) PMID:21267068
- Crabp2 (cellular retinoic acid binding protein II): (TS20, RNA in situ) PMID:1333403
- Pde10a (phosphodiesterase 10A): (TS23, RNA in situ) PMID:21267068
- Rspo4 (R-spondin 4): (TS15, RNA in situ) PMID:17035101
- Irx3 (Iroquois related homeobox 3): (TS17, RNA in situ) PMID:9486539
- Notch1 (notch 1): (TS17, RNA in situ) PMID:12242712; (TS19, immunohistochemistry) PMID:17685488
- Hes3 (hes family bHLH transcription factor 3): (TS20, RNA in situ) PMID:9152013
- Lrrtm1 (leucine rich repeat transmembrane neuronal 1): (TS23, RNA in situ) PMID:21267068
- Six6 (sine oculis-related homeobox 6): (TS17, RNA in situ) PMID:10473118; (TS19, RNA in situ) PMID:10473118
- Foxa1 (forkhead box A1): (TS23, RNA in situ) PMID:21267068
- Draxin (dorsal inhibitory axon guidance protein): (TS23, RNA in situ) PMID:21267068
- Dennd6b (DENN domain containing 6B): (TS23, RNA in situ) PMID:21267068
- Tle3 (transducin-like enhancer of split 3): (TS20, RNA in situ) PMID:8989517
- Mmrn1 (multimerin 1): (TS23, RNA in situ) PMID:21267068
- Dlx1 (distal-less homeobox 1): (TS16, RNA in situ) PMID:1676488
- Gba2 (glucosidase beta 2): (TS23, RNA in situ) PMID:21267068
- Plp1 (proteolipid protein (myelin) 1): (TS15, RNA in situ) PMID:7869079; (TS22, RNA in situ) PMID:7869079; 1 more
- Neurog2 (neurogenin 2): (TS23, RNA in situ) PMID:21267068
- Fut4 (fucosyltransferase 4): (TS19, immunohistochemistry) PMID:15951026
- Adgre1 (adhesion G protein-coupled receptor E1): (TS20, immunohistochemistry) PMID:7869079
- Gm12680 (predicted gene 12680): (TS23, RNA in situ) PMID:21267068
- Hes6 (hairy and enhancer of split 6): (TS17, RNA in situ) PMID:10851137
- Pitx2 (paired-like homeodomain transcription factor 2): (TS17, immunohistochemistry) PMID:12453462
- Tbx3 (T-box 3): (TS20, RNA in situ) PMID:8853987
- Rxrg (retinoid X receptor gamma): (TS23, RNA in situ) PMID:21267068
- Tbx2 (T-box 2): (TS20, RNA in situ) PMID:8853987
- Notch2 (notch 2): (TS19, knock-in reporter) PMID:12242712
- Notch3 (notch 3): (TS17, RNA in situ) PMID:12242712
- Mtus2 (microtubule associated tumor suppressor candidate 2): (TS23, RNA in situ) PMID:21267068
- Pax6 (paired box 6): (TS20, RNA in situ) PMID:19298856
- Sp5 (trans-acting transcription factor 5): (TS16, RNA in situ) PMID:11231070
